Pili torti-deafness syndrome
Homo sapiens, DisGeNET, all sources

UMLS: C0266006
Class: Disease or Syndrome

Score 0.3 or more (1):
BCS1L

Score 0.1 to 0.3 (1):
TOR1A

Score below 0.1, mostly text-mined (12):
THAP1 DYT13 DYT7 GNAL PHC1 TAF1 TYMS PNKD ANO3 EGLN2 EGLN3 RAB4B-EGLN2
